MRPL27 (Saccharomyces cerevisiae): relations recorded in curated interaction databases

MRPL27 interacts with CCR4 (BioGRID) [PMID 29158339]; COX20 (BioGRID) [PMID 27550809]; GPT2 (IntAct) [PMID 16429126]; HGH1 (IntAct) [PMID 11283351]; MIC10 (BioGRID) [PMID 22114354]; MRM1 (IntAct) [PMID 16429126]; MRPL1 (IntAct) [PMID 16429126]; MRPL10 (IntAct/BioGRID) [PMID 11805826, 16429126, 24675956]; MRPL13 (IntAct) [PMID 16429126, 24675956]; MRPL15 (IntAct) [PMID 16429126, 24675956]; MRPL16 (IntAct) [PMID 16429126, 24675956]; MRPL17 (IntAct) [PMID 16429126, 24675956]; MRPL20 (IntAct) [PMID 16429126, 24675956]; MRPL22 (IntAct) [PMID 16429126, 24675956]; MRPL23 (IntAct) [PMID 16429126, 24675956]; MRPL24 (IntAct) [PMID 16429126, 24675956]; MRPL28 (IntAct) [PMID 16429126, 24675956]; MRPL3 (IntAct) [PMID 16429126, 24675956]; MRPL32 (IntAct) [PMID 24675956]; MRPL33 (IntAct) [PMID 24675956]; MRPL35 (IntAct) [PMID 16429126, 24675956]; MRPL36 (IntAct) [PMID 16429126, 24675956]; MRPL38 (IntAct) [PMID 24675956]; MRPL39 (IntAct) [PMID 16429126, 24675956]; MRPL4 (IntAct/BioGRID) [PMID 16429126, 20404317, 21779004, 24675956].
MRPL27 interacts with MRPL40 (IntAct/BioGRID) [PMID 20404317, 21779004, 24675956]; MRPL44 (IntAct) [PMID 16429126]; MRPL49 (IntAct) [PMID 24675956]; MRPL50 (IntAct) [PMID 24675956]; MRPL51 (IntAct) [PMID 16429126, 24675956]; MRPL9 (IntAct) [PMID 16429126, 24675956]; NAB2 (BioGRID) [PMID 19840948]; SHQ1 (IntAct) [PMID 16429126]; SSA2 (IntAct) [PMID 19536198]; UTP20 (IntAct) [PMID 16429126].
MRPL27 is in a complex with MRPL1 (IntAct) [PMID 14681455, 25609543, 28154081]; MRPL10 (IntAct) [PMID 14681455, 25609543, 28154081]; MRPL11 (IntAct) [PMID 14681455, 25609543, 28154081]; MRPL13 (IntAct) [PMID 14681455, 25609543, 28154081]; MRPL15 (IntAct) [PMID 14681455, 25609543, 28154081]; MRPL16 (IntAct) [PMID 14681455, 25609543, 28154081]; MRPL17 (IntAct) [PMID 14681455, 25609543, 28154081]; MRPL19 (IntAct) [PMID 14681455, 25609543, 28154081]; MRPL20 (IntAct) [PMID 14681455, 25609543, 28154081]; MRPL22 (IntAct) [PMID 14681455, 25609543, 28154081]; MRPL23 (IntAct) [PMID 14681455, 25609543, 28154081]; MRPL24 (IntAct) [PMID 14681455, 25609543, 28154081]; MRPL28 (IntAct) [PMID 14681455, 25609543, 28154081]; MRPL3 (IntAct) [PMID 14681455, 25609543, 28154081]; MRPL32 (IntAct) [PMID 14681455, 25609543, 28154081]; MRPL33 (IntAct) [PMID 14681455, 25609543, 28154081]; MRPL35 (IntAct) [PMID 14681455, 25609543, 28154081]; MRPL36 (IntAct) [PMID 14681455, 25609543, 28154081]; MRPL37 (IntAct) [PMID 14681455, 25609543, 28154081]; MRPL38 (IntAct) [PMID 14681455, 25609543, 28154081]; MRPL39 (IntAct) [PMID 14681455, 25609543, 28154081]; MRPL4 (IntAct) [PMID 14681455, 25609543, 28154081]; MRPL40 (IntAct) [PMID 14681455, 25609543, 28154081]; MRPL44 (IntAct) [PMID 14681455, 25609543, 28154081]; MRPL49 (IntAct) [PMID 14681455, 25609543, 28154081].
MRPL27 is in a complex with MRPL50 (IntAct) [PMID 14681455, 25609543, 28154081]; MRPL51 (IntAct) [PMID 14681455, 25609543, 28154081]; MRPL9 (IntAct) [PMID 14681455, 25609543, 28154081].